Curated Gene Ontology annotations of one organism
Evidence codes: ISS sequence or structural similarity

NADH dehydrogenase (ubiquinone) activity (molecular function, GO:0008137)
- MT-ND4L (NADH-ubiquinone oxidoreductase chain 4L): enables, ISS

mitochondrial inner membrane (cellular component, GO:0005743)
- MT-ND4L: located in, ISS
- MT-CYB (Cytochrome b): located in, ISS

respiratory chain complex I (cellular component, GO:0045271)
- MT-ND4L: part of, ISS

Organism: Chiroderma trinitatum
